Organism: Macaca mulatta
Source: Gene Ontology annotations
Aspect: biological process
Evidence codes: IEA electronic annotation

Genes annotated directly (1):
- PPTC7 (protein phosphatase targeting COQ7): involved in, IEA

GO term: positive regulation of ubiquinone biosynthetic process
Any process that activates or increases the frequency, rate or extent of ubiquinone biosynthetic process.
Identifier: GO:1904775
Synonyms: positive regulation of coenzyme Q biosynthesis; positive regulation of coenzyme Q biosynthetic process; positive regulation of ubiquinone anabolism; positive regulation of ubiquinone biosynthesis; positive regulation of ubiquinone formation; positive regulation of ubiquinone synthesis
Parent terms: is a positive regulation of biosynthetic process; is a regulation of ubiquinone biosynthetic process; is a positive regulation of small molecule metabolic process
Regulates: positively regulates ubiquinone biosynthetic process
